KLHL2
Homo sapiens, miEAA, NPInter mature

microRNAs (39):
hsa-miR-548p, hsa-miR-411-3p, hsa-miR-590-3p, hsa-miR-28-3p, hsa-miR-520h, hsa-miR-188-3p, hsa-miR-568, hsa-miR-30d-3p, hsa-miR-548b-3p, hsa-miR-26b-3p, hsa-miR-664a-3p, hsa-miR-26a-2-3p, hsa-miR-2054, hsa-miR-4277, hsa-miR-548d-3p, hsa-miR-520g-3p, hsa-miR-124-3p, hsa-miR-1277-3p, hsa-miR-379-3p, hsa-miR-96-3p, hsa-miR-548n, hsa-miR-551b-3p, hsa-miR-23b-3p, hsa-miR-1206, hsa-miR-607,
hsa-miR-578, hsa-miR-330-3p, hsa-miR-889-3p, hsa-miR-545-3p, hsa-miR-340-3p, hsa-miR-101-3p, hsa-miR-561-3p, hsa-miR-548m, hsa-miR-154-3p, hsa-miR-380-3p, hsa-miR-148b-3p, hsa-miR-30a-3p, hsa-miR-3163, hsa-miR-30e-3p
